Organism: Macaca mulatta
Source: Gene Ontology annotations
Aspect: biological process
Evidence codes: IBA biological aspect of ancestor; IEA electronic annotation; ISS sequence or structural similarity

Genes annotated directly (4):
- PRR3 (proline rich 3): involved in, IBA
- SETX (senataxin): involved in, IEA
- PPP1R10 (protein phosphatase 1 regulatory subunit 10): involved in, IEA; ISS
- PPP1CA (protein phosphatase 1 catalytic subunit alpha): involved in, IEA

GO term: positive regulation of termination of RNA polymerase II transcription, poly(A)-coupled
Any process that activates or increases the frequency, rate or extent of termination of RNA polymerase II transcription, poly(A)-coupled.
Identifier: GO:2000806
Parent terms: is a positive regulation of termination of RNA polymerase II transcription; is a regulation of termination of RNA polymerase II transcription, poly(A)-coupled
Regulates: positively regulates termination of RNA polymerase II transcription, poly(A)-coupled
